GO term: K48-linked polyubiquitin modification-dependent protein binding
Species: Sus scrofa
Database: Gene Ontology annotations
Description: Binding to a protein upon poly-ubiquitination formed by linkages between lysine residues at position 48 in the target protein.
Identifier: GO:0036435
Parent terms: is a polyubiquitin modification-dependent protein binding
Aspect: molecular function
Evidence codes: IBA biological aspect of ancestor; IEA electronic annotation

Genes annotated directly (2):
- RNF31 (ring finger protein 31): enables, IBA
- UBXN1 (UBX domain protein 1): enables, IBA

Genes annotated directly: enables, IEA (6):
IKBKE, MINDY1, MINDY2, UBQLN4, VCP, ZFAND2B
